Organism: Danio rerio
Source: Alliance of Genome Resources curated wild-type expression
Aspect: zebrafish anatomy

Genes expressed here (54):
- meis2a (Meis homeobox 2a): (Segmentation:10-13 somites, RNA in situ) PMID:11684652
- etv4 (ETS variant transcription factor 4): (Segmentation:5-9 somites, RNA in situ) PMID:21787765; (Segmentation:10-13 somites, RNA in situ) PMID:9671318; 1 more
- rorca (RAR-related orphan receptor C a): (Segmentation:5-9 somites, RNA in situ) PMID:17374568
- spry4 (sprouty homolog 4 (Drosophila)): (Segmentation:5-9 somites, RNA in situ) PMID:14660549
- pax2b (paired box 2b): (Segmentation:5-9 somites, RNA in situ) PMID:16892036
- il17rd (interleukin 17 receptor D): (Segmentation:5-9 somites, RNA in situ) PMID:17576618
- fgfr1a (fibroblast growth factor receptor 1a): (Segmentation:5-9 somites, RNA in situ) PMID:19733072; (Segmentation:5-9 somites, RNA in situ) PMID:19007769; 1 more
- mdkb (midkine b): (Segmentation:10-13 somites, RNA in situ) PMID:11133157; (Segmentation:5-9 somites, RNA in situ) PMID:11133157; 1 more
- fgf22 (fibroblast growth factor 22): (Segmentation:10-13 somites, RNA in situ) PMID:23789101
- nkd1 (NKD inhibitor of WNT signaling pathway 1): (Segmentation:10-13 somites, RNA in situ) PMID:17689523
- scube2 (signal peptide, CUB domain, EGF-like 2): (Segmentation:5-9 somites, RNA in situ) PMID:15660164
- oc90 (otoconin 90): (Segmentation:10-13 somites, RNA in situ) PMID:18000829
- dkk1b (dickkopf WNT signaling pathway inhibitor 1b): (Segmentation:5-9 somites, RNA in situ) PMID:28259755
- ackr3b (atypical chemokine receptor 3b): (Segmentation:10-13 somites, RNA in situ) PMID:23382464; (Segmentation:5-9 somites, RNA in situ) PMID:23382464
- fgf8a (fibroblast growth factor 8a): (Segmentation:10-13 somites, RNA in situ) PMID:19757379; (Segmentation:10-13 somites, RNA in situ) PMID:17215310; 12 more
- grhl2b (grainyhead like transcription factor 2b): (Segmentation:5-9 somites, RNA in situ) PMID:22223680
- fgf3 (fibroblast growth factor 3): (Segmentation:10-13 somites, RNA in situ) PMID:31036752; (Segmentation:10-13 somites, RNA in situ) PMID:15890329; 4 more
- foxd3 (forkhead box D3): (Segmentation:10-13 somites, RNA in situ) PMID:22295061
- otx2b (orthodenticle homeobox 2b): (Segmentation:10-13 somites, RNA in situ) PMID:7893604
- sox21a (SRY-box transcription factor 21a): (Segmentation:5-9 somites, RNA in situ) PMID:10370117; (Segmentation:10-13 somites, RNA in situ) PMID:10370117
- znf703 (zinc finger protein 703): (Segmentation:5-9 somites, RNA in situ) PMID:26327644
- en1a (engrailed homeobox 1a): (Segmentation:10-13 somites, RNA in situ) PMID:1352238; (Segmentation:5-9 somites, RNA in situ) PMID:1363539
- dusp6 (dual specificity phosphatase 6): (Segmentation:10-13 somites, RNA in situ) PMID:18454145; (Segmentation:5-9 somites, RNA in situ) PMID:17576618
- hif1an (hypoxia inducible factor 1 subunit alpha inhibitor): (Segmentation:10-13 somites, RNA in situ) PMID:25347788
- irx7 (iroquois homeobox 7): (Segmentation:10-13 somites, RNA in situ) PMID:16217788
- pax8 (paired box 8): (Segmentation:5-9 somites, RNA in situ) PMID:14660549
- sall1a (spalt-like transcription factor 1a): (Segmentation:5-9 somites, RNA in situ) PMID:14660549
- fgfr1b (fibroblast growth factor receptor 1b): (Segmentation:10-13 somites, RNA in situ) PMID:19733072; (Segmentation:5-9 somites, RNA in situ) PMID:19733072
- ism1 (isthmin 1): (Segmentation:10-13 somites, RNA in situ) PMID:33367974; (Segmentation:5-9 somites, RNA in situ) PMID:33367974
- lmx1ba (LIM homeobox transcription factor 1, beta a): (Segmentation:10-13 somites, RNA in situ) PMID:15944182
- myt1a (myelin transcription factor 1a): (Segmentation:10-13 somites, RNA in situ) PMID:27358179
- zic3 (zic family member 3 heterotaxy 1 (odd-paired homolog, Drosophila)): (Segmentation:5-9 somites, RNA in situ) PMID:30716445
- cobl (cordon-bleu WH2 repeat protein): (Segmentation:10-13 somites, RNA in situ) PMID:21129373
- atoh1c (atonal bHLH transcription factor 1c): (Segmentation:10-13 somites, RNA in situ) PMID:29548943
- lef1 (lymphoid enhancer binding factor 1): (Segmentation:10-13 somites, RNA in situ) PMID:17050627
- en2b (engrailed homeobox 2b): (Segmentation:5-9 somites, RNA in situ) PMID:9671579; (Segmentation:5-9 somites, RNA in situ) PMID:32849832; 1 more
- pax6a (paired box 6a): (Segmentation:10-13 somites, RNA in situ) PMID:29961393
- wnt1 (wingless-type MMTV integration site family, member 1): (Segmentation:10-13 somites, RNA in situ) PMID:17164418; (Segmentation:10-13 somites, RNA in situ) PMID:15175248; 2 more
- s1pr2 (sphingosine-1-phosphate receptor 2): (Segmentation:10-13 somites, RNA in situ) PMID:25555130
- rhoub (ras homolog family member Ub): (Segmentation:5-9 somites, RNA in situ)
- lmx1bb (LIM homeobox transcription factor 1, beta b): (Segmentation:10-13 somites, RNA in situ) PMID:15944182
- gbx2 (gastrulation brain homeobox 2): (Segmentation:5-9 somites, RNA in situ) PMID:16775002
- hspb8 (heat shock protein family B (small) member 8): (Segmentation:10-13 somites, RNA in situ) PMID:18161059
- gemin4 (gem nuclear organelle associated protein 4): (Segmentation:5-9 somites, RNA in situ) PMID:19005681
- her5 (hairy-related 5): (Segmentation:5-9 somites, RNA in situ) PMID:9671579; (Segmentation:10-13 somites, RNA in situ) PMID:18454145; 1 more
- ascl1a (achaete-scute family bHLH transcription factor 1a): (Segmentation:10-13 somites, RNA in situ) PMID:7813774; (Segmentation:10-13 somites, RNA in situ) PMID:7893604; 1 more
- ackr3a (atypical chemokine receptor 3a): (Segmentation:10-13 somites, RNA in situ) PMID:23382464; (Segmentation:5-9 somites, RNA in situ) PMID:23382464
- pax2a (paired box 2a): (Segmentation:5-9 somites, immunohistochemistry) PMID:9007239; (Segmentation:5-9 somites, RNA in situ) PMID:17222818; 52 more
- tenm4 (teneurin transmembrane protein 4): (Segmentation:10-13 somites, RNA in situ) PMID:10495292
- fgf8b (fibroblast growth factor 8b): (Segmentation:10-13 somites, RNA in situ) PMID:17708537
- alcamb (activated leukocyte cell adhesion molecule b): (Segmentation:5-9 somites, RNA in situ) PMID:16750657
- cnpy1 (canopy FGF signaling regulator 1): (Segmentation:5-9 somites, RNA in situ) PMID:16488878; (Segmentation:5-9 somites, RNA in situ) PMID:21628557; 1 more
- en2a (engrailed homeobox 2a): (Segmentation:10-13 somites, RNA in situ) PMID:18454145; (Segmentation:10-13 somites, RNA in situ) PMID:1352238; 5 more
- wnt8b (wingless-type MMTV integration site family, member 8b): (Segmentation:10-13 somites, RNA in situ) PMID:17164418

Structure: midbrain hindbrain boundary neural rod
Portion of neural rod that gives rise to the midbrain hindbrain boundary neural tube.
Identifier: ZFA:0007046
Synonyms: midbrain-hindbrain boundary neural rod
Parent terms: is a anatomical entity; is a anatomical line; part of neural rod
